Organism: Drosophila melanogaster
Source: FlyBase gene groups

Members (6):
- IP3K1 (Inositol 1,4,5-triphosphate kinase 1)
- IP3K2 (Inositol 1,4,5-triphosphate kinase 2)
- Ip6k (Inositol hexakisphosphate kinase)
- Ipk1
- Ipk2
- l(1)G0196 (lethal (1) G0196)

Gene group: Inositol phosphate kinases (IPK)
Identifier: FBgg0000634
Parent terms: subgroup of Kinases (KIN)
